dermatitis
Homo sapiens, Harmonizome dataset DISEASES Experimental Gene-Disease Association Evidence Scores

A skin disease characterized by itchy, erythematous, vesicular, weeping and crusting patches of skin. (Human Disease Ontology, DOID_2723)

Set type: disease
Association: gene-disease associations by integrating evidence from experimental studies
Measurement: genetic association by data aggregation from genome-wide association and other genetic association studies

Genes (30):
- OR10A3 (olfactory receptor family 10 subfamily A member 3)
- GLB1 (galactosidase beta 1)
- ZNF365 (zinc finger protein 365)
- CCDC80 (coiled-coil domain containing 80)
- IL18R1 (interleukin 18 receptor 1)
- HLA-C (major histocompatibility complex, class I, C)
- OVOL1 (ovo like transcriptional repressor 1)
- FLG (filaggrin)
- EMSY (EMSY transcriptional repressor, BRCA2 interacting)
- ACTL9 (actin like 9)
- CYP24A1 (cytochrome P450 family 24 subfamily A member 1)
- KIF3A (kinesin family member 3A)
- ADO (2-aminoethanethiol dioxygenase)
- BCL2L11 (BCL2 like 11)
- RNASEH2C (ribonuclease H2 subunit C)
- FHIT (fragile histidine triad diadenosine triphosphatase)
- ADAMTS20 (ADAM metallopeptidase with thrombospondin type 1 motif 20)
- DACH1 (dachshund family transcription factor 1)
- IL13 (interleukin 13)
- DDX39B (DExD-box helicase 39B)
- PREX2 (phosphatidylinositol-3,4,5-trisphosphate dependent Rac exchange factor 2)
- LRRC32 (leucine rich repeat containing 32)
- ADIPOR2 (adiponectin receptor 2)
- PSKH2 (protein serine kinase H2)
- NELL1 (neural EGFL like 1)
- IRF2BPL (interferon regulatory factor 2 binding protein like)
- NCF4 (neutrophil cytosolic factor 4)
- CLEC16A (C-type lectin domain containing 16A)
- PRKAR2B (protein kinase cAMP-dependent type II regulatory subunit beta)
- ZNF521 (zinc finger protein 521)
